Gene set: hand2
Organism: Homo sapiens
Source: Harmonizome dataset GeneRIF Biological Term Annotations
Set type: biological term
Association: gene-biological term associations from literature-supported statements describing functions of genes
Measurement: association by literature curation
heart and neural crest derivatives expressed 2. The protein encoded by this gene belongs to the basic helix-loop-helix family of transcription factors. This gene product is one of two closely related family members, the HAND proteins, which are asymmetrically expressed in the developing ventricular chambers and play an essential role in cardiac morphogenesis. Working in a complementary fashion, they function in the formation of the right ventricle and aortic arch arteries, implicating them as mediators of congenital heart disease. In addition, this transcription factor plays an important role in limb and branchial arch development. [provided by RefSeq, Jul 2008] (NCBI Entrez Gene Database, 9464)

Genes (3):
- HAND2 (heart and neural crest derivatives expressed 2)
- HAND2-AS1 (HAND2 antisense RNA 1)
- HAND1 (heart and neural crest derivatives expressed 1)
